Loss of facial expression
Homo sapiens, Human Phenotype Ontology gene annotations

Identifier: HP:0005327
Parent terms: is a Decreased facial expression

Genes with this phenotype in their diseases (2):
- HLA-DQB1 (major histocompatibility complex, class II, DQ beta 1): inherited Creutzfeldt-Jakob disease (OMIM:123400)
- PRNP (prion protein (Kanno blood group)): Inherited Creutzfeldt-Jakob disease (ORPHA:282166, frequent); inherited Creutzfeldt-Jakob disease (OMIM:123400)
